# CD28 dependent Vav1 pathway

Organism: Rattus norvegicus
Source: Reactome, Enrichment Map gene sets
Note: members projected from human orthologs

Genes (12):
- Cd28 (Cd28 molecule)
- Cd80 (Cd80 molecule)
- Cd86 (CD86 molecule)
- Cdc42 (cell division cycle 42)
- Fyn (FYN proto-oncogene, Src family tyrosine kinase)
- Grb2 (growth factor receptor bound protein 2)
- Lck (LCK proto-oncogene, Src family tyrosine kinase)
- Pak1 (p21 (RAC1) activated kinase 1)
- Pak2 (p21 (RAC1) activated kinase 2)
- Pak3 (p21 (RAC1) activated kinase 3)
- Rac1 (Rac family small GTPase 1)
- Vav1 (vav guanine nucleotide exchange factor 1)

Identifier: 10185375
